GO term: cardiocyte differentiation
Species: Macaca mulatta
Database: Gene Ontology annotations
Description: The process in which a relatively unspecialized cell acquires the specialized structural and/or functional features of a cell that will form part of the cardiac organ of an individual.
Identifier: GO:0035051
Synonyms: cardiac cell differentiation; heart cell differentiation
Parent terms: is a cell differentiation; part of heart development
Child terms with annotated genes: cardiac septum cell differentiation (3); cardiac endothelial cell differentiation (3); cardioblast differentiation (11); cardiac cell development (29); cardiac muscle cell differentiation (37); cardiac cell fate commitment (7); cardiac vascular smooth muscle cell differentiation (3); cardiac neural crest cell differentiation involved in heart development (7); endocardial cushion cell differentiation (2)
Aspect: biological process
Evidence codes: IEA electronic annotation

Genes annotated directly (1):
- MYOCD (myocardin): involved in, IEA

Further genes annotated to more specific terms (55):
ACTN2 ACVR1 ALPK2 ASB2 BMP10 BMP2 BMP4 BMPR1A CDC42 CSRP3 CXADR EDN1 EDNRA FHOD3 FOLR1 GATA6 GREM1 HAND2 HEY2 IRX3 ISL1 JAG1 KDM6B LOC702851 LRRC10
MAML1 MESP1 MTOR MYH11 NEBL NKX2-6 NOTCH1 NRAP NRG1 PDGFRA PDGFRB PITX2 PLEC PRICKLE1 PROX1 RBPJ REST SHOX2 SIK1 SOX17 SRF TBX18 TBX2 TBX3 TBX5
TBXT TGFB2 TTN WNT3A ZNF592
